Compound: SYRINGIC ACID
Species: Homo sapiens
Database: DSigDB
Evidence: Therapeutic Target Database

Inhibitor (7):
- CA1 (carbonic anhydrase 1)
- CA12 (carbonic anhydrase 12)
- CA14 (carbonic anhydrase 14)
- CA2 (carbonic anhydrase 2)
- CA4 (carbonic anhydrase 4)
- CA6 (carbonic anhydrase 6)
- CA9 (carbonic anhydrase 9)
